# ZFHX3 (zinc finger homeobox 3)

Organism: Homo sapiens
Source: ChEA3, ARCHS4 co-expression library
Content: the 300 genes whose expression follows the factor's most closely across public RNA-seq samples

Co-expressed genes (300):
STUM, FEZF2, FOXF2, GSG1L, SKOR2, ANKRD30BL, FOXB2, REPS2, FOXK1, TNRC18, SP8, EPPK1, HS3ST4, KMT2D, HECTD4, MPRIP, PKD1P1, WDFY3, ZNF354B, VPS13D, PLEC, PLCG2, RAI1, TRIO, FBRSL1,
KIAA1328, MACF1, PRRC2B, TRRAP, PRR12, NCOR2, DGKH, UBR4, HERC2, MICAL3, FBXL19, SMG1, GPR88, PLLP, ARHGEF12, TSPAN7, SFT2D2, POLR2J3, NFYAP1, SMG1P1, PEAK1, HUWE1, PDE10A, PPEF2, H3C15,
H3C14, NEDD4, SRCAP, NRSN1, RIMBP3C, LPP, RPAP2, RREB1, HCFC1, CIT, FER1L4, INTS1, ZNF703, PGM5, PTPRS, MROH1, SPTBN1, ZNF503, LPAR3, MAZ, H4C2, SCRIB, NFAT5, TBX3, CDR1,
SBF1, DISP2, DYNC1H1, URB1, ARID1B, MEX3D, AGAP1, MTCL2, BIRC6, PKNOX2, SPTAN1, H2AC21, H2BC5, PCNX3, PBX1, SMAD6, H1-2, RASEF, ABL2, FRK, CCDC85C, ARHGAP35, ZIC5, CACNA1B, NOVA2,
FSIP2, H3C13, TAOK2, ZNF609, SMG1P3, CDC42BPB, MEGF8, TANC2, TCF20, KIAA1671, GOLGA3, MAVS, WDR74, ATXN3, ZNF445, ERC1, HIPK2, H4C5, HLA-DQA1, SCAF1, EPN1, STK11, TRPS1, HLA-V, B4GALNT2,
RPTOR, H4C16, SIAE, H2BC4, RNF169, MIPOL1, SZT2, WDPCP, ARHGAP10, SEC16A, ELOA3P, KLF15, FLNB, BLTP1, CENPB, GTF3C1, PCNT, ZNF282, CAPN15, ATP9A, ATP9B, SULT1B1, KMT2C, HERC1, SPTBN2,
MED13L, H4C14, GCN1, PHRF1, PIEZO1, TAOK1, SH3PXD2A, SKI, KPNA5, SOX12, WTIP, DNM2, H1-4, TLN2, LAMA5, SYNE1, CACNA1H, PKD1, MTRNR2L1, WNK1, ACER2, DOCK4, MBD3, KDM5C, BCR,
POLR1A, NF1, TBC1D8B, PIK3C2B, ASTN2, CCDC125, INTU, BMPR2, ANKLE2, UTRN, INF2, MCF2L, TBX1, EP300, AFF4, ZC3H7B, H2AC4, TTLL5, CFLAR, DVL1, LMTK2, RERE, WNK2, BLOC1S6, IRS2,
PKD1P5, H2BC18, ADAMTSL3, CREBBP, SMARCA4, ADAM32, FOXC1, ASH1L, CLUH, ARHGAP32, MEIS2, ADCY5, IRF2BP1, PDXK, DOCK1, AHNAK, RBM15, SRGAP2, NOTCH2, LIMD1, CELF4, HOOK3, LRP1, SRRM2, VPS53,
CIC, MYO9A, H2AC19, IRS1, CDK12, DDX6, ADGRL1, KCNB1, CEP170B, INCENP, H3C2, EGR3, NUMA1, FAM228B, ANK3, GNG7, ARID1A, MYBBP1A, WASH5P, H2AC8, SLC14A1, SPEN, ZNF787, EXOC6B, LRBA,
MTCL1, EPB41L2, RAB11FIP3, TMEM127, SLC26A1, HMX1, ALMS1, JRK, ZZEF1, FOSL2, SETD5, PRRC2A, PTPRF, FLNA, CSNK1E, SLC38A9, REXO1, ZNF638, H1-10, GRIN2B, SHISA9, CHD6, PHLDB1, ANKRD11, AHNAK2,
TANC1, POLE, ZNF469, NSD1, RAPGEF5, RALGAPA2, DAB2IP, ATP8B1, PLXNB2, ZNF562, GSK3B, PCSK7, TTC7B, CICP14, SACK1H, CACNA1E, PTPN14, YLPM1, UNC80, EVC, ATP5PD, MYO18A, METTL21A, H4C8, SCAP
